SM2L.pa
Caenorhabditis elegans, Alliance of Genome Resources curated wild-type expression

post-embryonic cell of pedigree SM2L.pa

Identifier: WBbt:0007320
Parent terms: is a post-embryonic cell

Genes expressed here (1):
- dig-1 (Mesocentin): (Nematoda Life Stage, in situ reporter) PMID:16887823
